Set: Parabrachial nucleus, lateral division
Species: Mus musculus
Database: Enrichr library Allen Brain Atlas
Set type: genes expressed above or below the brain average in a brain structure
Resource: http://www.brain-map.org/

Up-regulated or higher (301):
Grp, Abcc12, Acadl, Adamts2, Adipor1, Aff4, Aida, Alkbh6, Amigo2, Amigo3, Apln, Apoh, Appl2, Aqp2, Arhgap5, Arl10, Arl4c, Asb4, Atp2a3, Atp6v1g3, Avil, B3galnt2, Baz2b, Best1, Bnc2,
Btbd2, Btnl9, C11ORF53, C19ORF81, C1ORF112, C3ar1, C3ORF14, C3ORF58, C5ORF15, C5ORF63, Calcb, Casq2, Cbln1, Cbln3, Cdc7, Cdkl1, Cdx4, Cecr2, Cep295nl, Cep76, Cfl2, Chd7, Chn2, Chst8, Cidec,
Cited1, Col18a1, Col1a2, Coxfa4l2, Crebl2, Crygb, Crygn, Csf3r, Gip, Cxxc4, Cygb, Cyth3, Cyth4, Dcaf15, Ddx51, Dennd1b, Dhtkd1, Dhx35, Diaph1, Dnajc12, Dnase1, Dock6, Drd5, Dtwd2, DYNLT1,
Efna2, Egflam, En1, En2, Enpp4, Ephb1, Errfi1, Exph5, Fam107a, Fam181b, Fbxo5, Fchsd1, Fchsd2, Fen1, Fgd1, Fignl1, Flii, Fto, Gabrq, Galm, Gdf10, Gdf3, Gdpd2, Ggps1, Gja5,
Gjd3, Gjd4, Glb1, Glra3, Gnai2, Gng13, Gpc5, Gpld1, Gpr149, Gpsm1, Hbegf, Hcfc1r1, Heatr5a, Hectd3, Higd1a, Hjv, Hmcn1, Hmgcll1, Hnf4g, Hnrnpr, Hpse, Icmt, Igsf10, Il12a, Il1rl1,
Iqcb1, Irx4, Itga8, Jag2, Kcnj1, Kcnk5, KIAA1024L, Kitl, Klhl1, Klhl14, Klk10, Krt14, Lhx1, Lilrb4a, LOC100507656, LOC101929469, LOC390937, Lpcat1, Lpcat2, Lpcat3, Lrrc10b, Lrrc24, Lrrtm2, Mab21l1, Maoa,
Mapkbp1, Max, Mcoln3, Mecp2, Mettl16, Mgat4c, Mmp13, Mogs, Mrap2, Myl9, Naxe, Ncam1, Nek3, Neurod1, Neurod4, Nfatc2, Nfe2l3, Ngfr, Nhej1, Nod1, Npnt, Nsd2, Nsun4, Nup210l, Oas2,
Ogg1, Or4b1, P2ry13, Pard3b, Pax5, Pbx3, Pcdhgc4, Pcp2, Peg3, Phf1, Phf8, Pik3ip1, Plpp4, Plxdc1, Plxna1, Pnck, Polg2, Ppef1, Ppl, Prdx1, Prickle3, Prkaa1, Prkg1, Prop1, Prss57,
Psd2, Psip1, Ptch1, Ptov1, Ptprc, Ptx3, Pygl, Rab9b, Rac3, Rbm4, Rcan3, Rgs10, Rgs17, Rimklb, Ripor3, Rpain, Rpgrip1l, Rps18, Rps20, RPS4Y1, Rundc3b, Ruvbl2, Rwdd2a, S100a1, S100a13,
S100a14, S100a9, S1pr3, Sall2, Sarnp, Scamp1, Scgb3a1, Scrt2, Sem1, Sh3tc1, Shroom4, Six6, Slc10a4, Slc18a2, Slc22a4, Slc29a2, Slc35h1, Slc4a4, Slc6a2, Slc7a6, Slc7a7, Slc9a3, Smad2, Smad9, Smarcal1,
Spaca3, Spag11b, Sparc, Spats1, Stag2, Stbd1, Stk17b, Sun3, Tacr1, Tacr2, Me1, Tcf7l1, Tecta, Timp4, Tjp2, Tmem117, Tmem132c, Tmem150b, Tmem19, Tmem86b, Tmx3, Tmx4, Trhr, Tsen15, Tsks,
Ttc23l, Tuft1, Tyrp1, Ube2u, Ube3d, Ubfd1, Upk2, Usp6nl, Usp9x, Vezf1, Vma12, Vsx1, Washc4, Wdfy2, Wdr41, Wdr54, Wdr59, Wtap, Zcchc2, Zcchc4, Zfp219, Zfp526, Zfp90, Zik1, ZNF449,
ZNF483

Down-regulated or lower (300):
A3galt2, Aadac, Abl2, Acot8, Acvr1c, Adamts20, Adm, Aknad1, Aldh3b1, Alg9, Alpi, Angel2, Ankrd1, Ankrd28, Ankrd34a, Ano2, Anxa13, Ap3b1, Apcs, Arhgap30, Arl14, Arx, Asb15, Ascl2, Atp11b,
Aurkc, Azin1, Bcl2l2, Bhmt, Bnip2, C10ORF11, C10ORF62, C10ORF82, C11ORF24, C12ORF60, C14ORF39, C19ORF25, C1d, C1ORF85, C1qtnf7, C1QTNF9B, C2ORF57, C3ORF52, C4ORF17, C6ORF15, C8ORF37, Carm1, Casp7, Casp8ap2, Ccdc182,
Ccdc78, Ccnj, Ccs, Cct6b, Cd46, Cd86, Cdc14b, Cdc42ep5, Cfb, Ciao3, Cib3, Cimap1c, Cinp, Cldn6, Clec4g, Cnga1, Cnga4, Cnmd, Cnot6l, Cnot8, Cox16, Crabp2, Csrnp2, Cst11, Cxcl17,
CYP3A5, Dennd10, Dhfr, Dmbt1, Dnase2a, Dph3, Dpm3, Ebp, Eddm3b, Eefsec, Efcab7, Egr4, Enox1, Enpp3, Entpd5, Epcam, Eps8l2, Epsti1, Fam53a, Fancb, Farp2, Fcf1, Fcgr2b, Fgf15, Foxg1,
Ftcd, Fxyd1, Fzd2, G6pc1, Galc, Galnt4, Gas2l3, Gask1a, Gbp7, Gemin5, Glipr2, Gp6, Gpa33, Gprasp3, Gpx8, Gtf3c5, Hacd4, Hao2, Hgfac, Homer2, Hrh4, Hscb, Hsd3b7, Ifit1bl2, Il13ra1,
Il34, Il4, Il6ra, Irf4, ISY1-RAB43, Itgam, Jam2, Jmjd4, Kcnh6, Klhl21, Klhl32, Klhl34, Kprp, Krt84, Krtcap2, Lair1, Lancl2, Limk1, Lmo7, Lpar5, Magt1, Maml3, Mapk1ip1l, Mb, Mbl2,
Med27, Med7, Mettl22, Mfsd2b, Mia2, Mical1, Mkrn1, Mlx, Mgat1, Mpg, Mpzl2, Mpzl3, Mtfr1, Mtmr10, Mtrf1l, Musk, Myod1, Mypn, Naa16, Nars2, Nck2, Nectin2, Nemp1, Neurl2, Nkain2,
Nop16, Npm3, Nrarp, Nsun6, Nt5e, Nxph2, OR1L6, Or2t1, Or2t6, OR2T8, OR4C45, Or56a3, Or8d4, Pcdha7, Pck1, Pdc, Pdik1l, Peli1, Pgk2, Phf7, Phospho2, Pigw, Pkd1l2, Pkp4, Plac1,
Plac8, Plb1, Plek2, Plpp2, Pou2af3, Ppef2, Ppp1ca, Prox1, Prps1l1, Prpsap1, Prrx1, Prss41, Psmg3, Qprt, Rad51ap1, Ramp2, Rassf7, Rcc1l, Riok1, Rnf144b, Rnf2, Rnf40, Rpl3l, Rpp21, Rpp40,
Sds, Sec16a, Sec63, Serp1, Sft2d2, Sfxn2, Sh3rf3, Shmt1, Slc12a7, Slc25a32, Slc26a2, Slc2a4, Slc2a9, Slc35f4, Slc4a1, Slc5a8, Lat2, Smtnl2, Snrpd2, Socs6, Spata1, Spata7, Spryd4, Srbd1, Srpx,
Srpx2, Sspn, Sult1c2, Surf6, Taf7l, Tapbpl, Tarm1, Tas2r146-ps1, Tbck, Tent5b, Tfap2d, Tgm6, Thrb, Timm22, Tiparp, Tlr9, Tmem114, Tmem119, Tmem160, Tmem209, Tmem53, Tnfaip2, Tnfaip8l1, Tpd52l1, Tpp2,
Tram2, Trib3, Trip13, Trpm6, Ttl, Twf2, Twsg1, Ugt3a1, Ulbp1, Unc5d, Uqcrq, Vkorc1, Vma22, Vps16, Vps4a, Vps54, Wipf1, Xkr8, Zdhhc4, Zfp3, Zfp42, Zfp691, Zfp786, ZNF416, Zxdc
